# Protein Localization to Cell-Cell Junction (GO:0150105)

Organism: Homo sapiens
Source: Enrichr library GO Biological Process 2026
Set type: genes annotated to a Gene Ontology biological process
Resource: http://www.geneontology.org/

Genes (17):
ACTB, ACTG1, ARHGEF18, CDH5, CGNL1, DSP, F11R, HEPACAM, ILDR1, JAK1, LSR, MPP7, PAK2, SCRIB, TJP1, TJP2, TJP3
